Gene set: GOBP_TRANSCRIPTION_INITIATION_AT_RNA_POLYMERASE_II_PROMOTER
Species: Mus musculus
Database: MSigDB 2026.2.Mm, GO biological process
Description: transcription initiation at RNA polymerase II promoter
Exact source: GO:0006367

Members (192):
Pabpc1l Sumo1 Gtf2a1l Med29 Foxo1 Med16 Ogg1 Kdm1a Taf11 Arid5b Taf13 Med31 Polr2g Med26 Nr3c1 Macroh2a1 Elob Hnf1a Polr2k Med6 Eloc Ppp2ca Taf4 Prmt3 Cdk7
Myocd Gtf2f1 Ints6 Ercc6 Med23 Egr1 Taf12 Ash2l Taf7 Med18 Taf5 Taf10 Med11 Zmpste24 Gtf2b Hnf1b Atad2b Ints8 Ep300 Trmt112 Med25 Ctnnbip1 Med22 Wdr5 Med10
Taf9 Sgf29 Phf2 Wnt10b L3mbtl3 Psmc6 Apobec2 Gtf2h1 Med21 Glyr1 Thra Nfkbia Med1 Elobl Hmgb1 Xpa Ints11 Apobec1 Sirt7 Med27 Ints2 Polr2l Smarca4 Pias1 Padi2
Gtf2a2 Gtf2e2 Polr2f N6amt1 Ints13 Polr2a Paxip1 Zfp473 Rbx1 Hey2 Taf3 Zfp451 Atad2 Gtf2e1 Pwwp2a Ints14 Maz Polr2h Med4 Brd7 Ikzf1 Samd1 Med28 Eloa Tet3
Ints4 Tet1 Smarcb1 Setd1a Rbm14 Taf6 Ints15 Polr2d Med24 Kdm5a Spi1 Vps72 Med7 Polr2b Kdm1b Gtf2f2 Ppp2r1a Dr1 Aicda Kat8 Nkx2-5 Sphk2 Sub1 Cand1 Gtf2h4
Esr1 Med14 Men1 Apex1 Taf2 Med17 Ercc1 Mnat1 Ints1 Taf8 Gtf2h2 Ints5 Gtf2h3 Taf6l Lcor Armc5 Pou5f1 Ints7 Polr2c Med30 Dhx36 Polr2e Tbp Ercc3 Med8
Gtf2h5 Ints12 Tet2 Med12 Nfkb1 Myc Znhit1 Gm20517 Mir744 Ercc2 Polr2m Kat7 Ints3 Kdm2a Med19 Polr2i Taf1 Cul3 Ints9 Atf2 Usp21 Trp53 Taf7l Med9 Ahr
Wbp2 Dpy30 4930402K13Rik Taf7l2 Srf Rbbp5 Ccnh Creb1 Smarcd1 Med15 Med13 Taf4b Fam47e Kmt2a Gtf2a1 Ints10 Ctcfl
